# exopolyphosphatase activity

Organism: Candidozyma auris
Source: Gene Ontology annotations
Aspect: molecular function
Evidence codes: IEA electronic annotation

Catalysis of the reaction: polyphosphate(n) + H2O = polyphosphate(n-1) + phosphate.

Genes annotated directly (1):
- B9J08_002070: enables, IEA

Identifier: GO:0004309
Parent terms: is a pyrophosphatase activity
